GO term: GABA catabolic process
Species: Drosophila melanogaster
Database: Gene Ontology annotations
Description: The chemical reactions and pathways resulting in the breakdown of gamma-aminobutyric acid (GABA).
Identifier: GO:0009450
Synonyms: 4-aminobutanoate catabolic process; 4-aminobutanoate catabolism; 4-aminobutyrate catabolic process; 4-aminobutyrate catabolism; GABA catabolism; gamma-aminobutyric acid breakdown
Parent terms: is a amino acid catabolic process; is a non-proteinogenic amino acid catabolic process
Aspect: biological process
Evidence codes: IBA biological aspect of ancestor; IEA electronic annotation; IMP mutant phenotype; ISS sequence or structural similarity

Genes annotated directly (2):
- Gabat (gamma-aminobutyric acid transaminase): involved in, IMP PMID:24637426; IBA
- Ssadh (Succinic semialdehyde dehydrogenase): involved in, IEA; ISS; IBA
